Organism: Homo sapiens
Source: miEAA, NPInter mature

microRNAs (3):
- hsa-miR-21-3p
- hsa-miR-590-3p
- hsa-miR-874-3p

microRNA set: MCAM
